ERN1 (endoplasmic reticulum to nucleus signaling 1)
Homo sapiens, KEA3, BioGRID 2021 library

Content: binding partners from BioGRID

Interacting proteins (35):
BCL2L11, COPS5, DERL1, DERL3, ERN1, FBXL21P, FBXO11, HSP90AA1, HSPA5, LYPD4, MAP3K5, MARCHF5, MYC, NMI, NTAQ1, OTUB1, PSEN1, RIPK1, RNF13, SCGB2A2, SEC61A1, SEC61B, SEC63, SEL1L, SRPK2,
STUB1, SYVN1, TAOK3, TP53, TRAF2, TRAF6, UCHL1, USP14, VIRMA, ZNRF4
